# FOXI1 (forkhead box I1)

Organism: Homo sapiens
Source: ChEA3 tissue library, ovary
Content: genes co-expressed with the factor in samples of this tissue

Co-expressed genes (300):
GATA3, IRX2-DT, CRH, TPSP2, DUSP13B, PSMD6, CYP4F22, IRX2, ATP5F1AP2, EEF1A2, RPSAP53, RPSAP17, VGF, NME1-NME2, RTN4RL1, PRDX1P1, PPIAP14, RPSAP66, RP11-77O7.1, CTD-2086L14.1, MAOB, LIN7A, SPMAP2, IRX4, RNFT1P3,
AC073900.4, RPS17P13, TRIM37, RPL23AP48, SULT2B1, PPM1D, BATF, CIB3, EEF1GP1, RP11-514P8.7, RPSAP10, HEATR6, RPL7AP58, CTD-2576F9.1, RP11-64K12.1, UBE2HP1, RPL10P15, CLPSL2, SPTSSA, SLC25A5P6, SPTSSB, SMARCD2, RP11-745A24.2, MRPL35P2, G6PD,
RPS8P10, RPSAP19, RPL17P43, NCOA3, AC004129.9, RPSAP39, PPIAP31, RPL36AP39, KLF17P2, MSRB2, CYCSP39, RPSAP29, HSPB1P2, RP11-983G14.3, PHB1P20, RP11-283C24.2, RPSAP32, RPS24P8, RP11-646D13.1, RPL7AP25, RPL7AP4, EEF1B2P4, KRT18P28, RPL36AP45, RPSAP7,
PPIAP23, CTC-550B14.1, NHP2P2, DBNDD1, CDK7P1, RPL7AP66, RHOD, KRT18P25, RP11-371A22.1, RPL23AP96, PFDN4, RPL12P41, ELF5, KRT18P10, RP11-621K7.1, RP11-324J13.1, RPL12P10, RPSAP43, BCAS2, KRT32, AC104843.3, AC007365.4, BOLA1, RP11-107F6.4, HSPB1P1,
RPL4P1, TNFRSF18, EIF4A1P4, RPS17P2, NELFCD, SULF2, ATP5F1EP2, RP11-184C23.1, KRT18P35, RPSAP46, CTD-2192J16.15, AC073072.7, LRRC10B, RPSAP76, NTRK2, ZG16B, SYT12, IRX5, RPSAP8, NOC2LP1, AC018755.16, THOC7, ATP6AP1, RPL13P, SPATA2L,
ZNRF1, RPSAP45, RPSAP5, KRT18P50, RPL23AP37, NMB, KB-1683C8.1, SP6, RP11-448N11.2, MCCC2, RP11-435F13.2, ANXA9, NHERF1, RPL13P12, RPL12P19, TRBV20OR9-2, RPL7AP14, TUBD1, IGHE, RPSAP14, RPL9P31, RPSAP42, RPSAP49, LMTK3, RP11-133K1.1,
UGT1A8, RPS15AP40, RPL4P2, PPDPF, RPS6KB1, HPDL, RP4-612B15.2, KRT18P39, RAD51C, RPSAP3, AC019050.1, GYG1P3, RPL18P11, GOLT1A, KRT18P68, N4BP3, ARMC10P1, RP11-630I5.1, RP11-1085N6.1, PIAS3, AP1S1, RPL7AP6, RP11-134F2.7, PHB1P11, RP11-227H15.7,
RPSAP27, MRPL41, NHP2, BTF3P8, ACOT4, TDRKH, RP11-507E23.1, RPL12P26, RPSAP47, RHOV, RPS2P48, SH3BGRL, FAM178B, RPSAP15, RP11-140L24.3, RP11-462L8.2, RP11-183G22.1, APPBP2, RP11-399E6.2, NME2, RPL5P8, ASCL2, RPS10P27, FAM131C, RPS2P55,
SPDEF, RPSAP54, AP000620.1, HMGN2P13, AC005017.2, RP11-51F16.8, SYT3, RPL7AP57, RPSAP40, CCDC47, ALG1L1P, KRT18P19, RPL36AP10, BTF3P5, RP11-389O22.5, COX6B1P4, CEP15, ARHGDIG, RPL7AP31, RP11-6K23.1, RPSAP2, RP11-8J23.1, RPL23AP77, PHB1P3, C2CD4D,
INAFM1, RPSAP1, RPL12P2, RPL24P2, SDSL, RPS15AP1, RP5-1106E3.1, RPS2, ATP5F1E, RAB3A, UQCRFS1P1, INPP5J, RPL12P35, RP11-1O7.1, RP11-10G12.1, RPS3AP41, GDPD3, GPR150, CBX1P4, KRT18P3, RPL36AP51, TMEM205, H2AJ, ST6GALNAC4, RP11-242C24.2,
GALNT6, TACO1, RP11-346C16.4, RPS4XP20, KRT18P64, RPL13AP2, RP11-459A10.1, RP11-438P9.2, ASS1P9, KRT18P65, KRT8P7, TPT1P6, RPS7P14, BMP5, LAD1, KRT18, RPS23P9, RP11-93L14.1, METRN, RPL35P1, CTD-2325A15.3, RP11-24H1.1, GJC3, KRT8P8, CH507-9B2.3,
RP11-5P22.1, DPP3, RPS3AP4, KRT18P42, SLC25A43, CT47A1, RPSAP6, RP11-463O9.1, RPL7AP30, CNIH2, EEF1GP2, RP11-58K22.2, CTD-2186M15.1, AC011753.6, RP1-89D4.1, PRMT6, SKIC8, RPL12P34, ZEB2P1, RPS2P7, RP5-1118D24.2, KRT8P20, USP32, RPL37P23, RP11-941H19.1
